# CAMK1 (calcium/calmodulin dependent protein kinase I)

Organism: Homo sapiens
Source: KEA3, HIPPIE library
Content: binding partners from HIPPIE

Interacting proteins (112):
ACTBL2, APP, ATF1, BLK, C1QBP, CAMK1, CAMK1D, CAMK1G, CAMKK1, CAMKK2, CCDC106, CCDC6, CCND1, CDC37, CDK14, CDK4, CDK9, CDKN1B, CDO1, CER1, CGB2, DCD, EIF4G3, EPHA1, EWSR1,
FAM153B, FAU, FBXO7, FUS, GAPDH, GCM1, GFAP, H1-10, H1-2, H1-4, HDAC4, HDAC5, HDAC9, HNRNPA2B1, HNRNPH3, HPT, HRNR, HSP90AA1, HSP90AB1, HSPA5, HSPA8, HSPA9, HSPB1, IL16, KRT90P,
LGALS3BP, MARK2, MYH9, MYL6, NEFH, NOS1, NUDT21, PARK7, PHF19, PICALM, PIK3R3, PKM, PNKD, PPME1, PPP2CA, PRDX1, PRKACA, PRKAR1A, PRKAR2A, PRKCD, PRSS1, PRSS3, PTPN6, RPL19, RPL22,
RPL23, RPL23A, RPL27A, RPL29, RPL31, RPL35, RPL36A, RPL36AL, RPL37A, RPL38, RPS11, RPS13, RPS14, RPS15, RPS16, RPS19, RPS23, RPS24, RPS27A, RPS29, RPS3, RPS3A, RPS4X, RPS6, RPS7,
SHROOM3, SNRPD2, ST6GALNAC3, STK26, SUB1, SYN1, TAF15, TCEAL1, TCOF1, USP11, VIM, XYLT2
